PMC3145766-pone.0022856.s007.xlsx-Down-reg-overrep-bp-BINGO-Unnamed 169
Homo sapiens, Enrichr library Rummagene signatures

Study: PMC3145766
Set type: gene sets mined from supplementary tables of open-access papers
Resource: https://rummagene.com/

Labelled down (9):
ARL5B, ATP1A2, CNOT1, HACD2, MFAP2, PTK7, SH3D19, SRSF3, WFIKKN1
